regulation of stem cell population maintenance
Macaca mulatta, Gene Ontology annotations

Any process that modulates the frequency, rate or extent of stem cell population maintenance.

Identifier: GO:2000036
Parent terms: is a regulation of developmental process; is a regulation of multicellular organismal process
Regulates: regulates stem cell population maintenance
Child terms with annotated genes: negative regulation of stem cell population maintenance (3); positive regulation of stem cell population maintenance (6); regulation of somatic stem cell population maintenance (3)
Aspect: biological process
Evidence codes: IBA biological aspect of ancestor; IEA electronic annotation; ISS sequence or structural similarity

Genes annotated directly (3):
- CNOT2 (CCR4-NOT transcription complex subunit 2): involved in, IBA; IEA
- HMGA2 (high mobility group AT-hook 2): involved in, ISS
- CNOT3 (CCR4-NOT transcription complex subunit 3): involved in, IBA; IEA

Genes annotated directly: involved in, IEA (4):
- CNOT1 (CCR4-NOT transcription complex subunit 1)
- ELAVL1 (ELAV like RNA binding protein 1)
- PTN (pleiotrophin)
- WDR43 (WD repeat domain 43)

Further genes annotated to more specific terms (11):
- SIRT6 (sirtuin 6)
- TP63 (tumor protein p63)
- LOXL2 (lysyl oxidase like 2)
- TAF5L (TATA-box binding protein associated factor 5 like)
- PRDM14 (PR/SET domain 14)
- MYC (MYC proto-oncogene, bHLH transcription factor)
- WNT9B (Wnt family member 9B)
- REST (RE1 silencing transcription factor)
- BCLAF3 (BCLAF1 and THRAP3 family member 3)
- ZNF706 (zinc finger protein 706)
- DSG2 (desmoglein 2)
